cytosine catabolic process
Pseudomonas aeruginosa PAO1, Gene Ontology annotations

The chemical reactions and pathways resulting in the breakdown of cytosine, 4-amino-2-hydroxypyrimidine, a pyrimidine derivative that is one of the five main bases found in nucleic acids; it occurs widely in cytidine derivatives.

Identifier: GO:0006209
Synonyms: cytosine breakdown; cytosine catabolism; cytosine degradation
Parent terms: is a pyrimidine nucleobase catabolic process; is a cytosine metabolic process
Aspect: biological process
Evidence codes: IBA biological aspect of ancestor

Genes annotated directly (1):
- codA (cytosine deaminase): involved in, IBA
